Disease: Cerebral calcification
Species: Homo sapiens
Database: DisGeNET, all sources
UMLS: C0270685
Class: Finding

Score 0.3 or more (1):
- FARSB (phenylalanyl-tRNA synthetase subunit beta)

Score 0.1 to 0.3 (102):
ADAR AIRE APP ABCC6 ATP1A2 ATP7A BRAF CA2 KRIT1 CTSC CLCNKB COL2A1 COL11A1 CTNNB1 CYP27A1 DAG1 DKC1 SLC26A2 ECM1 ERCC1 ERCC2 ERCC5 ERCC6 FGFR1 GJA1
GNAQ HLA-DQA1 HLA-DQB1 HRAS IFNG KRAS MGP MT-CO1 MT-CO2 MT-CO3 MT-ND1 MT-ND4 MT-ND5 MT-ND6 MT-TF MT-TH MT-TL1 MT-TQ MT-TS1 MT-TS2 MT-TW MYO5A NRAS PAH PARN
PDGFB PDGFRB ENPP1 PEX1 PEX6 PTCH1 PTH QDPR SC5D SLC12A3 SLC16A2 SLC20A2 SMARCB1 SNRPB TERC TERT TSC1 TSC2 TYROBP PTCH2 SUCLA2 AP1S2 XPR1 GCM2 RNASEH2A
USP18 TREX1 SAMHD1 PHGDH TINF2 PSAT1 SUFU RTEL1 TREM2 WRAP53 SLC29A3 NOP10 NHP2 FAM20C MYORG IFIH1 ACD RNASEH2B USB1 COLGALT1 CTC1 RNASEH2C SLC46A1 AMER1 MYMK
SNORD118 OCLN
